Phenotype: abolished deactivation of mitotic spindle assembly checkpoint
Species: Schizosaccharomyces pombe
Database: PomBase single-locus phenotype annotations
Description: A cell cycle checkpoint phenotype in which deactivation of the mitotic spindle assembly checkpoint does not occur. The mitotic spindle assembly checkpoint normally delays the metaphase/anaphase transition of a mitotic nuclear division until the spindle is correctly assembled and chromosomes are attached to the spindle.
Identifier: FYPO:0005726
Synonyms: abolished deactivation of mitotic cell cycle spindle assembly checkpoint; abolished mitotic spindle assembly checkpoint deactivation; abolished mitotic spindle assembly checkpoint silencing; deactivation of mitotic spindle assembly checkpoint abolished
Parent terms: is a abnormal mitotic spindle assembly checkpoint

Genes whose perturbation gives this phenotype (3):
- klp6 (kinesin-8 family plus-end directed microtubule motor Klp6): klp6(PP1mut) (amino_acid_mutation, Not assayed or wild type, reporter gene assay) PMID:21664573
- klp5 (kinesin-8 family plus-end directed microtubule motor Klp5): klp5(PP1mut) (amino_acid_mutation, Not assayed or wild type, reporter gene assay) PMID:21664573
- dis2 (type 1 serine/threonine-protein phosphatase catalytic subunit Dis2): dis2delta (deletion, reporter gene assay) PMID:21664573
